# nonphotosensitive trichothiodystrophy 8

Organism: Mus musculus
Source: Alliance of Genome Resources disease annotations
Evidence codes: IEA electronic annotation

A nonphotosensitive trichothiodystrophy that is characterized by brittle hair and nails and scaly skin, accompanied by failure to thrive, microcephaly, and neuromotor developmental delay that has material basis in compound heterozygous mutation in the AARS1 gene on chromosome 16q22.

Associated genes (1):
- Aars1 (alanyl-tRNA synthetase 1): implicated via orthology, IEA based on AARS1 (Hsa)

Identifier: DOID:0061023
Synonyms: TTD8
Parent terms: is a autosomal recessive disease; is a nonphotosensitive trichothiodystrophy
